Organism: Schizosaccharomyces pombe
Source: Gene Ontology annotations
Aspect: biological process
Evidence codes: IMP mutant phenotype

Genes annotated directly (1):
- mfc1 (transporter mfc1): involved in, IMP PMID:21828039

GO term: copper ion import across prospore membrane
The directed movement of copper ions from outside of a cell, across an ascospore-type prospore membrane and into the cytosol.
Identifier: GO:0097430
Parent terms: is a copper ion transmembrane transport
